Primary malignant neoplasm of appendix
Homo sapiens, DisGeNET, all sources

UMLS: C1306050
Class: Neoplastic Process

Score below 0.1, mostly text-mined (8):
- TWIST1 (twist family bHLH transcription factor 1)
- BRCA1 (BRCA1 DNA repair associated)
- GNAS (GNAS complex locus)
- KDR (kinase insert domain receptor)
- KRAS (KRas proto-oncogene, GTPase)
- MDM2 (MDM2 proto-oncogene)
- VEGFA (vascular endothelial growth factor A)
- SATB2 (SATB homeobox 2)
